Organism: Homo sapiens
Source: Harmonizome dataset TISSUES Text-mining Tissue Protein Expression Evidence Scores
Set type: tissue
Association: protein-tissue associations from automated text-mining of biomedical literature
Measurement: association by text-mining

Genes (734):
TAC1, SLC10A2, PYY, CD79A, NOD2, LCT, KNG1, NTS, FABP6, CBLIF, GCG, CSN1S1, SST, CCK, TACR1, HTR3A, NR1H4, GAST, MLN, MPO, TACR2, VIP, ATG16L1, ALPL, ALPG,
ALPP, KLHL27, CD4, CYP7A1, FGF19, ALB, TRPC7, INS, TACR3, LAP3, ABCB1, PDYN, PPY, SLC26A3, OCLN, SI, HSD11B2, SLC51A, HRH3, MUC2, GRP, TNF, OPRM1, IRGM, ANPEP,
CALCA, HRH1, GIP, PSENEN, CUBN, ABCC3, SLC51B, TLR4, IL1B, NPY, MADCAM1, ABCB11, MGAM, FAM3C, SLC10A1, CHGA, ACHE, GAL, CALB1, SLC15A1, CFTR, CHAT, ACE, DNAH8, DLD,
ODC1, DEFA5, CIBAR2, RDH11, NPS, RAB3D, DPP4, CCKAR, GABBR1, TCN2, TLR2, TREH, TFF3, CDX2, BCHE, SLC2A2, ALPI, IL10, TJP1, CALB2, GOT2, PLA2G1B, MUC3A, GPX2, LTF,
GUCY2C, SLC22A4, SOD2, MYLK, LYZ, GHRL, GLP2R, MLNR, IGF1, CYP3A4, GANAB, ABCG8, CHRFAM7A, TGFB1, HTR4, NPR1, HRH2, SOCS2, CPB1, ABCC2, REG3A, ZNF135, ICAM1, SLC5A1, DLG5,
GANC, POMC, HM13, BBS2, CLDN1, CRP, IL6, ELAVL3, ABCG2, ENO2, ABCG5, FGFR4, ST8SIA2, CASP3, MANBA, CBL, PNOC, FOXP3, TLR5, PRNP, CCKBR, TCN1, NAALADL1, HMGCR, PTGS2,
GPX1, PTCH1, FOS, NR0B2, EDN3, CALM3, CALM2, CLDN7, CALM1, CPA6, ARG2, NPC1L1, CEACAM6, SLC34A2, NT5E, AASDHPPT, SELL, PTK7, ITGAE, ADGRG4, FTH1, KRTAP1-3, LGTN, KRTAP1-1, IFITM1,
FTL, PSMG1, SELP, CD5, GUSB, MUC4, PIGR, BAX, PCNA, CCL25, ABCB4, ZNF365, SLC5A2, EDNRA, HTR1A, NLE1, ACP3, CHRM3, ITGA4, GPX5, SLC1A5, KLB, CHRM2, SYP, STOM,
CNR1, LPA, GPX4, CXCL8, UGT1A10, TBCC, UGT1A8, CAT, NHERF1, TAC3, ATP12A, ATP4A, C5AR1, MYD88, PCLAF, CLDN3, DNTT, NOS2, JAG2, NMU, SLC60A2, MEP1B, MEP1A, GUCA2B, GPBAR1,
APOA4, IGLV7-43, CD68, SLC22A5, TRPV1, CTNNBIP1, SLC26A6, RNASEH2A, RNASEH2B, STX2, SORBS2, UGT1A7, CLDN4, DNMBP, TRPV6, SLC5A8, MUC6, MUC5B, NR5A2, AMY2A, ABCC4, MME, CDK5RAP1, GLP1R, PLA2G2A,
NCF4, GP2, UGT1A9, OAZ1, ATP8B1, FABP1, FFAR2, UGT1A3, ITGAM, LTBR, CMA1, ADA, CDX1, UGT1A5, BDKRB1, GLS2, UGT1A4, IL2, CLDN25, APOB, SP6, ENPEP, REG1A, IL23A, LTB,
TAP1, TSPO, GLB1, TLR9, CSN2, MYO5A, HPR, PPP1R14A, DECR1, APOLD1, S100G, F2RL1, ADCY2, INTU, CCL20, IL4, UBE4A, UGT1A1, SAA1, SLC26A2, PTH, PPP1R12A, GLS, PROK2, NOD1,
CCND1, ACTG1, P2RX2, SLC9A3, GAPDH, ACTB, SLC3A1, STX1A, HP, HMOX1, CD34, GAA, FGF1, TMPRSS15, GGT1, SLC35A2, ZNF213, TP53, LACC1, CNOT2, VDR, GOT1, ITGA2, B3GNT8, THOP1,
VCAM1, DEFA6, TH, UGT2B4, NHERF2, FGF7, MRPS7, LEP, OPRL1, REG3G, XDH, GSTA3, PTGDS, HSPA4, PPIL6, PTPN2, GSTA1, SLC6A7, NOL3, MRAP, XPNPEP1, HRAS, PER1, PARP1, OR51E1,
SLC2A5, PPARA, SLC5A12, NKX2-3, CD40, AKR1B1, OPRK1, MTO1, NPPA, GSTA4, GSTA2, GHSR, TLR1, TF, PER2, CALCB, GPR119, THY1, PRKD1, TRPV5, SLC15A3, SLC16A1, TLR6, IGHV1-2, NR3C1,
EDNRB, JUN, NCAM1, APOA1, OMD, CHRNA4, ADORA1, IL7R, HMGB1, SLC29A2, MUC1, C1QTNF5, PLB1, SAA2, CRIP1, TNFSF15, IL1A, MRGPRF, EDN1, CCR5, SEL1L, TRPC4, CLDN2, CAMP, KIT,
PTGIR, SLC18A3, DBH, KNL1, PNLIP, P2RX6, TRAC, KRAS, LRP2, CD44, RPIA, IFITM2, PGF, SLC30A1, RELA, IAPP, ADM, BDKRB2, SLC15A4, RBP1, FAAH, NELFCD, TNFSF13B, LY96, NAALAD2,
CASP8, GATA4, H2AC13, H2AC15, MTTP, CLDN12, KCNMA1, UTS2, AMN, MLX, PPIG, CD163, CRH, TPH1, PPWD1, B3GAT2, KHK, SIX2, KCNN3, PLA2G10, SLC39A11, FUT2, CSN3, TK1, RIPK3,
S100A9, PTPRC, PCSK2, H2AC16, CCR7, AP1M2, CT47A9, TFF2, PCYT1A, GSTM2, B4GALNT2, DEFA4, SLCO1B1, FASLG, EGFR, KRT7, NFKBIA, ADSL, CCR6, C19orf48P, CHGB, AP2M1, AGPS, MYO9B, ADORA2A,
ADRB3, IGFBP3, LY75, KRT20, TNFRSF1B, PAQR7, CALD1, MTX2, CARD16, LGR5, CCL2, ITGB7, F2, P2RX3, NPEPPS, DEFB1, CD40LG, ITGAL, SRPX2, SLCO4C1, GCC2, TNFRSF1A, SNED1, AQP3, PKN1,
MYL12A, SDF4, AKT1, BAG5, PDGFRA, PTPRN2, POLG2, TCF7L2, SLC39A4, TAS2R10, SLC28A2, KCNA1, TRH, SLC6A14, IL11, NR1I2, HNF1A, MTR, CLDN15, GALR1, IL17A, MRGPRE, PTBP2, CSF2, NGF,
IFI30, RETN, TPRG1L, MYLK3, SEMA4B, PIGG, HBEGF, KCNN4, PTGS1, CYP8B1, REN, RNF34, GAL3ST4, AKR1D1, CD19, AQP8, UGT2B7, SHMT1, CD302, ANO1, COASY, ARHGEF12, CDH1, ANGPTL4, UCN,
IL22, IL5, SLC6A4, MMUT, PNMA2, CXCR5, ALOX5, ZG16, MGP, MSH2, CARTPT, CD276, PTAFR, AQP10, CD86, MLANA, PMP2, CES1, NRAS, SYCE1, PPARG, PROK1, FGD1, PPP2R5E, IL23R,
HTR2C, KRT18, HSPD1, ENTPD2, MIR1273D, GNAT3, NF1, IGHV5-51, PRSS3, EZR, SMTNL1, CALCOCO2, CEL, LATS1, HS3ST5, SPIB, SLCO2B1, CHRM1, KIF16B, AMPD2, KLK3, SPOCK1, UBQLN3, PDZK1, RPL13,
ZBTB20, PPARGC1A, MTOR, SLC6A20, SREBF1, KLKB1, REL, SERPINC1, HPS4, NOS3, GCC1, DNAJC3, IRAK3, NOCT, TFF1, RETNLB, GCGR, TBXA2R, TCF7, KCP, C4A, SLC7A9, COMT, SIRPA, MYL6,
SLC7A1, ITM2B, HNF4A, IL1RN, TLR3, FASN, ADRA2A, TNFRSF6B, LTA, IARS1, CD1B, PTBP1, AICDA, MUC7, SCG5, TGFB2, ITGB2, TNFRSF9, IGIP, ARL6, ATP5MC2, ATP5MC1, FDCSP, ATP5MC3, SLC39A1,
PDIA4, GFRA3, TMED1, BTNL2, CCL21, UNG, MTX1, ARAF, SERPINA10, SLC30A5, PHC2, MLST8, NSL1, SND1, PLA2G5, LAMB1, PROKR1, XPC, CXCL13, IFNE, G0S2, OR6B2, FOXL1, CIDEB, DCT,
ITGB8, ITGB6, RAG2, IL2RB, DTX1, TJP3, ITGB1, IGLL1, UBD, PCGF2, DUOX2, MBD4, PNPT1, MCM4, SLC30A4, TBX21, PMS2, TSPAN8, NFIL3, CD80, ICAM2, STAT4, IFITM3, CREG1, TNFAIP6,
WTIP, CLEC11A, ITGB4, CD69, FAS, PNN, CANX, KIF1B, TNFSF9, MED28, GLA, IFNB1, CD209, GPR17, PPP1R15A, HDAC7, FUT1, FN1, SHF, PRSS8, FANCA, SPA17, CD28, SCNN1B, HSPB8,
MAGEC1, HSPA1B, ICAM3, ICOSLG, ST3GAL4, CSPG5, PGLYRP1, CKAP2, TNFAIP3

Gene set: ileum
The last division of the small intestine extending between the jejunum and large intestine. (BRENDA Tissue and Enzyme Source Ontology, BTO_0000620)
